Dyspepsia
Homo sapiens, Human Phenotype Ontology gene annotations

A heterogeneous group of symptoms that are localized in the epigastric region. Typical dyspeptic symptoms include postprandial fullness, early satiation, epigastric pain and epigastric burning, but other upper gastrointestinal symptoms such as nausea, belching or abdominal bloating often occur.

Identifier: HP:0410281
Synonyms: Indigestion
Parent terms: is a Abdominal pain

Genes with this phenotype in their diseases (2):
- COL4A5 (collagen type IV alpha 5 chain): X-linked Alport syndrome-diffuse leiomyomatosis (ORPHA:1018, frequent)
- COL4A6 (collagen type IV alpha 6 chain): X-linked Alport syndrome-diffuse leiomyomatosis (ORPHA:1018, frequent)
